# Conecting tubule, Multiple tissues

Organism: Homo sapiens
Source: singleCellBase
Tissue: Multiple tissues

Markers, PMID 32903321 (1):
- SLC12A3 (solute carrier family 12 member 3)

Papers: Localization of Cell Receptor-Related Genes of SARS-CoV-2 in the Kidney through Single-Cell Transcriptome Analysis
